Organism: Mus musculus (genes given as human orthologs)
Source: Harmonizome dataset MPO Gene-Phenotype Associations
Set type: phenotype
Association: gene-phenotype associations from phenotyping studies of knockout mice
Measurement: association by various assays depending on phenotype

Genes (92):
- DAAM1 (dishevelled associated activator of morphogenesis 1)
- BRAF (B-Raf proto-oncogene, serine/threonine kinase)
- TCF21 (transcription factor 21)
- CBFB (core-binding factor subunit beta)
- NF1 (neurofibromin 1)
- F2R (coagulation factor II thrombin receptor)
- MKS1 (MKS transition zone complex subunit 1)
- KIF3A (kinesin family member 3A)
- ITGB1 (integrin subunit beta 1)
- FHOD3 (formin homology 2 domain containing 3)
- NCOA6 (nuclear receptor coactivator 6)
- SOS1 (SOS Ras/Rac guanine nucleotide exchange factor 1)
- WASF2 (WASP family member 2)
- KMT2B (lysine methyltransferase 2B)
- ANKRD17 (ankyrin repeat domain 17)
- GLRX3 (glutaredoxin 3)
- ENG (endoglin)
- WT1 (WT1 transcription factor)
- UBR5 (ubiquitin protein ligase E3 component n-recognin 5)
- HAND1 (heart and neural crest derivatives expressed 1)
- CYP51A1 (cytochrome P450 family 51 subfamily A member 1)
- FBN1 (fibrillin 1)
- CASP8 (caspase 8)
- TDG (thymine DNA glycosylase)
- GAB1 (GRB2 associated binding protein 1)
- HIF1A (hypoxia inducible factor 1 subunit alpha)
- MGRN1 (mahogunin ring finger 1)
- TSC1 (TSC complex subunit 1)
- SETD2 (SET domain containing 2, histone lysine methyltransferase)
- HAND2 (heart and neural crest derivatives expressed 2)
- TGFBR2 (transforming growth factor beta receptor 2)
- RTEL1 (regulator of telomere elongation helicase 1)
- TNNT2 (troponin T2, cardiac type)
- TFRC (transferrin receptor)
- ARID1A (AT-rich interaction domain 1A)
- NACA (nascent polypeptide associated complex subunit alpha)
- UBE4B (ubiquitination factor E4B)
- HOPX (HOP homeobox)
- MB (myoglobin)
- PIP5K1C (phosphatidylinositol-4-phosphate 5-kinase type 1 gamma)
- DLL4 (delta like canonical Notch ligand 4)
- PKP2 (plakophilin 2)
- FOXO1 (forkhead box O1)
- TMEM100 (transmembrane protein 100)
- RUNX1 (RUNX family transcription factor 1)
- CCM2 (CCM2 scaffold protein)
- LPAR4 (lysophosphatidic acid receptor 4)
- NKX2-5 (NK2 homeobox 5)
- PTPN11 (protein tyrosine phosphatase non-receptor type 11)
- RTTN (rotatin)
- TFPI (tissue factor pathway inhibitor)
- F2 (coagulation factor II, thrombin)
- ELP1 (elongator acetyltransferase complex subunit 1)
- EP300 (EP300 lysine acetyltransferase)
- ECE1 (endothelin converting enzyme 1)
- HEG1 (heart development protein with EGF like domains 1)
- HSPG2 (heparan sulfate proteoglycan 2)
- MYOCD (myocardin)
- TMOD1 (tropomodulin 1)
- TBX5 (T-box transcription factor 5)
- ITGB8 (integrin subunit beta 8)
- NFATC1 (nuclear factor of activated T cells 1)
- KCNH2 (potassium voltage-gated channel subfamily H member 2)
- NOTCH2 (notch receptor 2)
- AKAP13 (A-kinase anchoring protein 13)
- PKD2 (polycystin 2, transient receptor potential cation channel)
- VCAM1 (vascular cell adhesion molecule 1)
- CXADR (CXADR cell adhesion molecule)
- ADM (adrenomedullin)
- TBXT (T-box transcription factor T)
- PARVA (parvin alpha)
- RAMP2 (receptor activity modifying protein 2)
- RHEB (Ras homolog, mTORC1 binding)
- TMSB4X (thymosin beta 4 X-linked)
- TGFBR1 (transforming growth factor beta receptor 1)
- NSDHL (NAD(P) dependent 3-beta-hydroxysteroid dehydrogenase NSDHL)
- ACVRL1 (activin A receptor like type 1)
- GLMN (glomulin)
- XIAP (X-linked inhibitor of apoptosis)
- JUP (junction plakoglobin)
- HSD17B7 (hydroxysteroid 17-beta dehydrogenase 7)
- LATS2 (large tumor suppressor kinase 2)
- SENP2 (SUMO specific peptidase 2)
- QKI (QKI, KH domain containing RNA binding)
- MYO18B (myosin XVIIIB)
- FLT4 (fms related receptor tyrosine kinase 4)
- PKD1 (polycystin 1, transient receptor potential channel interacting)
- ERG (ETS transcription factor ERG)
- MUS81 (MUS81 structure-specific endonuclease subunit)
- TTN (titin)
- HDAC7 (histone deacetylase 7)
- MED1 (mediator complex subunit 1)

Gene set: pericardial effusion
A pericardium disease that is characterized by an abnormal accumulation of fluid in the pericardial cavity. (Human Disease Ontology, DOID_118)
Link: http://www.informatics.jax.org/searches/Phat.cgi?id=MP:0005312
